DNA nucleotidylexotransferase activity
Homo sapiens, Gene Ontology annotations

Catalysis of the reaction: deoxynucleoside triphosphate + DNA(n) = diphosphate + DNA(n+1); template-independent extension of the 3'-end of a DNA strand by one nucleotide at a time.

Identifier: GO:0003912
Parent terms: is a DNA polymerase activity
Aspect: molecular function
Evidence codes: IBA biological aspect of ancestor; IDA direct assay; IEA electronic annotation; TAS traceable author statement

Genes annotated directly (1):
- DNTT (DNA nucleotidylexotransferase): enables, IDA PMID:11473582; TAS PMID:2863268; IEA; IBA
